Organism: Homo sapiens
Source: Harmonizome dataset NURSA Protein Complexes
Set type: protein complex
Association: protein-protein complex associations by identification of protein in complex recovered using IP-MS
Measurement: protein complex by immuno-precipitation followed by mass spectrometry

Genes (66):
- SF3B2 (splicing factor 3b subunit 2)
- HDAC1 (histone deacetylase 1)
- RABEP2 (rabaptin, RAB GTPase binding effector protein 2)
- KDM1A (lysine demethylase 1A)
- ACTR5 (actin related protein 5)
- RTCB (RNA 2',3'-cyclic phosphate and 5'-OH ligase)
- HSPA8 (heat shock protein family A (Hsp70) member 8)
- EIF4A2 (eukaryotic translation initiation factor 4A2)
- TUBB6 (tubulin beta 6 class V)
- EEF1A2 (eukaryotic translation elongation factor 1 alpha 2)
- EEF1A1 (eukaryotic translation elongation factor 1 alpha 1)
- SF3B6 (splicing factor 3b subunit 6)
- CGN (cingulin)
- DDX46 (DEAD-box helicase 46)
- SNRPB2 (small nuclear ribonucleoprotein polypeptide B2)
- CTNNB1 (catenin beta 1)
- TUBB4B (tubulin beta 4B class IVb)
- SF3A3 (splicing factor 3a subunit 3)
- MTA3 (metastasis associated 1 family member 3)
- RAB38 (RAB38, member RAS oncogene family)
- TUBB2A (tubulin beta 2A class IIa)
- GTF2I (general transcription factor IIi)
- SF3A1 (splicing factor 3a subunit 1)
- THSD1 (thrombospondin type 1 domain containing 1)
- PHF21A (PHD finger protein 21A)
- EFCAB6 (EF-hand calcium binding domain 6)
- FLACC1 (flagellum associated containing coiled-coil domains 1)
- THAP4 (THAP domain containing 4)
- HSPA6 (heat shock protein family A (Hsp70) member 6)
- INO80E (INO80 complex subunit E)
- ZNF607 (zinc finger protein 607)
- APCDD1 (APC down-regulated 1)
- HSPA2 (heat shock protein family A (Hsp70) member 2)
- SF3B3 (splicing factor 3b subunit 3)
- NDRG1 (N-myc downstream regulated 1)
- SEPTIN9 (septin 9)
- SEPTIN7 (septin 7)
- HTATSF1 (HIV-1 Tat specific factor 1)
- RABEP1 (rabaptin, RAB GTPase binding effector protein 1)
- ACTL6A (actin like 6A)
- SF3B4 (splicing factor 3b subunit 4)
- NFRKB (nuclear factor related to kappaB binding protein)
- EXOSC4 (exosome component 4)
- SF3B1 (splicing factor 3b subunit 1)
- TUBB (tubulin beta class I)
- DDX39A (DExD-box helicase 39A)
- TOP2A (DNA topoisomerase II alpha)
- HNRNPU (heterogeneous nuclear ribonucleoprotein U)
- SNRPA1 (small nuclear ribonucleoprotein polypeptide A')
- STRIP1 (striatin interacting protein 1)
- ARL3 (ARF like GTPase 3)
- CLCF1 (cardiotrophin like cytokine factor 1)
- SNRPN (small nuclear ribonucleoprotein polypeptide N)
- TNRC6B (trinucleotide repeat containing adaptor 6B)
- KCTD9 (potassium channel tetramerization domain containing 9)
- RUVBL2 (RuvB like AAA ATPase 2)
- TUBA3E (tubulin alpha 3e)
- RBBP7 (RB binding protein 7, chromatin remodeling factor)
- HSPA1B (heat shock protein family A (Hsp70) member 1B)
- RPL7 (ribosomal protein L7)
- RUVBL1 (RuvB like AAA ATPase 1)
- MAD1L1 (mitotic arrest deficient 1 like 1)
- RBMX (RNA binding motif protein X-linked)
- RBBP4 (RB binding protein 4, chromatin remodeling factor)
- HSPA5 (heat shock protein family A (Hsp70) member 5)
- VIM (vimentin)

Set: BL8118 (HTATSF1)
